Organism: Homo sapiens
Source: Harmonizome dataset TargetScan Predicted Conserved microRNA Targets
Set type: microRNA
Association: target gene-microRNA associations predicted using conserved miRNA seed sequences
Measurement: association by computational motif search

Genes (64):
- PFN1 (profilin 1)
- SNRK (SNF related kinase)
- STRN (striatin)
- KCNQ3 (potassium voltage-gated channel subfamily Q member 3)
- AEBP2 (AE binding protein 2)
- GIT1 (GIT ArfGAP 1)
- PEBP4 (phosphatidylethanolamine binding protein 4)
- NMNAT1 (nicotinamide nucleotide adenylyltransferase 1)
- CACHD1 (cache domain containing 1)
- CCDC85C (coiled-coil domain containing 85C)
- UBXN7 (UBX domain protein 7)
- CREBZF (CREB/ATF bZIP transcription factor)
- RIMS3 (regulating synaptic membrane exocytosis 3)
- TEAD1 (TEA domain transcription factor 1)
- SORCS1 (sortilin related VPS10 domain containing receptor 1)
- RNF185 (ring finger protein 185)
- STAMBP (STAM binding protein)
- GANAB (glucosidase II alpha subunit)
- ZNF697 (zinc finger protein 697)
- MAPKBP1 (mitogen-activated protein kinase binding protein 1)
- L1CAM (L1 cell adhesion molecule)
- CPEB2 (cytoplasmic polyadenylation element binding protein 2)
- CELSR2 (cadherin EGF LAG seven-pass G-type receptor 2)
- EIF2S1 (eukaryotic translation initiation factor 2 subunit alpha)
- PPP1R12A (protein phosphatase 1 regulatory subunit 12A)
- SMARCD1 (SWI/SNF related BAF chromatin remodeling complex subunit D1)
- ZNF282 (zinc finger protein 282)
- RPL23A (ribosomal protein L23a)
- IP6K1 (inositol hexakisphosphate kinase 1)
- SYNGAP1 (synaptic Ras GTPase activating protein 1)
- MCTP2 (multiple C2 and transmembrane domain containing 2)
- AAK1 (AP2 associated kinase 1)
- ARHGAP24 (Rho GTPase activating protein 24)
- NIPBL (NIPBL cohesin loading factor)
- MDGA1 (MAM domain containing glycosylphosphatidylinositol anchor 1)
- PPP1R12C (protein phosphatase 1 regulatory subunit 12C)
- CSNK2A1 (casein kinase 2 alpha 1)
- UBE2R2 (ubiquitin conjugating enzyme E2 R2)
- CPEB4 (cytoplasmic polyadenylation element binding protein 4)
- VAMP2 (vesicle associated membrane protein 2)
- BACH2 (BACH transcriptional regulator 2)
- TRAPPC10 (trafficking protein particle complex subunit 10)
- RARG (retinoic acid receptor gamma)
- ANKRD52 (ankyrin repeat domain 52)
- WNT1 (Wnt family member 1)
- SPRTN (SprT-like N-terminal domain)
- PTGR3 (prostaglandin reductase 3)
- KCNC4 (potassium voltage-gated channel subfamily C member 4)
- PDE5A (phosphodiesterase 5A)
- NFIX (nuclear factor I X)
- DCTN5 (dynactin subunit 5)
- NXPH3 (neurexophilin 3)
- EFNA3 (ephrin A3)
- SMPD3 (sphingomyelin phosphodiesterase 3)
- RIPOR2 (RHO family interacting cell polarization regulator 2)
- SBK1 (SH3 domain binding kinase 1)
- MBNL3 (muscleblind like splicing regulator 3)
- TMEM260 (transmembrane protein 260)
- GLIS2 (GLIS family zinc finger 2)
- WDR82 (WD repeat domain 82)
- ZDHHC3 (zDHHC palmitoyltransferase 3)
- WNT3A (Wnt family member 3A)
- FMNL3 (formin like 3)
- ARF3 (ARF GTPase 3)

Set: hsa-miR-3936
Link: http://www.targetscan.org/cgi-bin/targetscan/vert_70/targetscan.cgi?mirg=hsa-miR-3936
